Organism: Xenopus laevis
Source: Alliance of Genome Resources disease annotations
Evidence codes: IEA electronic annotation

Associated genes (6):
- chrnb3.L (cholinergic receptor, nicotinic beta 3 L homeolog): implicated via orthology, IEA based on CHRNB3 (Hsa)
- drd4.L (dopamine receptor D4 L homeolog): implicated via orthology, IEA based on DRD4 (Hsa)
- oxtr.L (oxytocin receptor L homeolog): implicated via orthology, IEA based on OXTR (Hsa)
- oxtr.S (oxytocin receptor S homeolog): implicated via orthology, IEA based on OXTR (Hsa)
- chrnb3.S (cholinergic receptor, nicotinic beta 3 S homeolog): implicated via orthology, IEA based on CHRNB3 (Hsa)
- drd4.S (dopamine receptor D4 S homeolog): implicated via orthology, IEA based on DRD4 (Hsa)

Further genes annotated to more specific terms (3):
htr1b.L, htr1b.S, tph1.L

Disease: personality disorder
A disease of mental health that involve long-term patterns of thoughts and behaviors that cause serious problems with relationships and work.
Identifier: DOID:1510
Synonyms: As If Personality; character disorder; Impulse Ridden Personality; Inadequate Personality; personality disorders
Parent terms: is a disease of mental health
Child terms with annotated genes: borderline personality disorder (1); antisocial personality disorder (4)
